hsa-miR-548b-3p
Homo sapiens, Harmonizome dataset TargetScan Predicted Nonconserved microRNA Targets

Link: http://www.targetscan.org/cgi-bin/targetscan/vert_70/targetscan.cgi?mirg=hsa-miR-548b-3p
Set type: microRNA
Association: target gene-microRNA associations predicted using nonconserved miRNA seed sequences
Measurement: association by computational motif search

Genes (411):
WNT2, OGG1, B3GNT2, ZP4, GABRG2, GEMIN5, SLC16A4, PTGFR, ZDHHC17, ZFTA, ISM1, CLINT1, IGSF11, EYS, CELA1, SLC22A15, HMCES, PDE4D, MCPH1, DHX33, EEF2KMT, TRIM59, BECN1, FAM86C1P, ARL13A,
ATP5MK, MAPK1, SLC4A7, TMEM52B, CASP10, MAP3K8, AFG2A, PROK2, SNX9, CD200R1, HINT3, USP1, LAGE3, DYNC1I2, GPD1L, PCDHB13, ISCA2, DCPH1, HAO1, CIP2A, CLP1, JUNB, RNF6, ZNF365, LOC100506388,
PUS7, ARMH3, RPL37, RAB41, QRFPR, PSMA2, ENOPH1, CBR1, MAP3K4, HMMR, SEC23A, ALDH4A1, GCM2, STN1, RAB22A, HOXA11, RPEL1, IMP3, HECTD2, MYEOV, SDR39U1, FAM221B, CACHD1, LRRC75A, VPS50,
UBE2E2, TOR1AIP2, TTLL11, ZNF418, AEBP2, YY2, HEMK1, NCKAP1, EFCAB13, PECAM1, TRAM1L1, TRIM49, GFPT1, LACTB, SLTM, TMC5, AKAP9, PPP1R26, ZNF518A, ATP6V0A2, TMED4, TASOR, TRIM49C, DLAT, FAM219B,
ARL3, PELI1, GUF1, ANO5, RHD, RPE, PNPLA3, ROBO1, THAP10, KRTAP4-11, FAM120AOS, TANC1, STK31, GRIA1, SERHL2, SEC24D, KRCC1, RIPOR2, PTGS1, FAT3, LRRC8C, SMYD5, FHIP1A, KDM4D, GLYATL3,
PDXK, PHF20, RER1, MAP7, PLCB1, KLHL27, H2AC15, OCLN, MAGT1, RGS18, ITM2B, TDRP, LYPD6, LAMC1, PSTPIP2, ZFP2, TXNDC17, SERINC3, SLC11A2, CREB1, MMD, CCNE2, TMLHE, UBE2N, LRRC8D,
CEP164, CREBBP, BIN1, BMP3, TBXAS1, SLC2A3, UMODL1, MKI67, KLHL20, SAMD13, TAP1, BRWD1, TBX18, SERPINB5, CPLX2, MON2, RIPK2, PID1, CSRNP2, SLC2A2, GOLM1, SERBP1, C1orf52, EXO5, CD300LD-AS1,
ZIC5, CEMIP2, CCDC50, CD46, CLIP4, PON2, TST, UCK1, NYAP2, ARRDC4, GLUL, KIF5B, WNK3, PPIA, TPM3, HOXB13, PANX1, SRR, MAK, CDC42SE1, PUM2, CFAP20DC, BLVRA, PLEKHG5, MECP2,
COG3, ASPH, FBXO28, UBE2G1, SMC6, UMPS, CDS2, FAM171B, NELFA, MNX1, TTPAL, F3, GNA14, KMT5B, HAMP, ARLN, DNAL1, LAMC2, RCOR3, PABPC5, SRSF7, DARS2, SQSTM1, TYW1, TRIM62,
SOAT2, TYW1B, VAMP4, SLC12A3, MAP7D3, STX2, DCT, CHML, ARG2, OSBPL11, RPRML, RPA1, MPV17L, ZBTB24, SI, ZNF169, KCNJ13, ZNF286A, DCTN6, PAQR8, PPP2CB, XBP1, DCP1B, SDR42E1, DTNBP1,
SH2D4B, GOLGA8B, DONSON, CCR9, ZNF286B, QRSL1, SHISA9, PHLDA1, ACO2, KRTAP9-3, THAP3, SOCS6, POLK, STK38L, SLC66A1LP, DIABLO, NUDT11, LDB2, GRAMD2B, ZRANB1, ARMCX2, RPH3A, JAZF1, TMEM9, CIPC,
HNRNPA2B1, LOC554223, NHSL1, ARSA, GIGYF2, CCDC59, CBLN4, UBE2D2, PKHD1L1, CMPK2, PXMP2, TNRC6C, UBTD2, GJA9, SHTN1, KRTAP9-4, CCDC149, STRAP, DCLRE1B, CSTF3, XCL1, IP6K2, DNAJA2, GIMAP1, GOT1,
YIPF5, NIN, DHX34, BTBD10, MBLAC2, DEF8, RNASEL, TCEAL9, CCKBR, SPATA2, FBXL5, FAM204A, HEYL, HHLA2, ZNF257, RGMB, STYK1, TNR, CD244, SELE, ATP6V1G2, DMAC1, CERS5, MRM3, KCNE3,
ALG13, CRIPT, GNB4, ERLIN2, DMGDH, ZFYVE16, CCNB1, GPRIN3, ATP1B3, TTL, TMEM218, SP100, SCN1B, CSTF1, SOCS2, ATG4A, TMPRSS4, TARDBP, SNX13, ELL3, CHST15, GJB2, TRIB1, COTL1, P4HA1,
PABIR2, SP6, TM4SF4, AMOT, MEGF10, MED31, TAOK1, B3GALNT1, GBP4, TJP2, MYLIP, SNX20, FAM124B, SERTAD2, PHLDA2, SAE1, GEMIN2, JTB, STAU2, SIX2, CNOT6, NSD2, ZNF518B, HOXA3, RIMKLA,
RASSF3, C9orf40, G3BP1, SENP2, UFL1, PHF8, SNRPD1, NKTR, NHLH2, SLC2A13, TRIM34, CIAO1, SYN2, TMEM86B, RUNX3, JAML, TSN, TIMP3, TRIM6-TRIM34, LIPG, CALCB, LRATD1, OR2H1, VPS36, ATAD3C,
MSS51, XKR5, GPR137C, PCP4L1, MXRA7, IQCJ, E2F2, IFNAR2, SON, FAM222B, TRIM22
